# protein desumoylation

Organism: Macaca mulatta
Source: Gene Ontology annotations
Aspect: biological process
Evidence codes: IBA biological aspect of ancestor; IEA electronic annotation

The process in which a SUMO protein (small ubiquitin-related modifier) is cleaved from its target protein.

Genes annotated directly (3):
- DESI1 (desumoylating isopeptidase 1): involved in, IEA
- HINT1 (histidine triad nucleotide binding protein 1): involved in, IEA
- SENP5 (SUMO specific peptidase 5): involved in, IBA

Genes annotated directly: involved in, IBA; IEA (6):
SENP1 SENP2 SENP3 SENP6 SENP7 USPL1

Identifier: GO:0016926
Synonyms: desumoylation; protein desumolation
Parent terms: is a peptidyl-lysine modification; is a protein modification by small protein removal
